chitobiosyldiphosphodolichol beta-mannosyltransferase activity
Drosophila melanogaster, Gene Ontology annotations

Catalysis of the reaction: an N,N'-diacetylchitobiosyl-diphospho-di-trans,poly-cis-dolichol + GDP-alpha-D-mannose = a beta-D-Man-(1->4)-beta-D-GlcNAc-(1->4)-alpha-D-GlcNAc-diphospho-di-trans,poly-cis-dolichol + GDP + H+.

Identifier: GO:0004578
Parent terms: is a beta-1,4-mannosyltransferase activity; is a GlcNAc(2)-PP-Dol mannosyltransferase activity
Aspect: molecular function
Evidence codes: IEA electronic annotation; ISS sequence or structural similarity

Genes annotated directly (1):
- Alg1 (ALG1, chitobiosyldiphosphodolichol beta-mannosyltransferase): enables, IEA; ISS
